Organism: Caenorhabditis elegans
Source: WormBase anatomy annotations
Further genes annotated only to more specific terms: 2151

Genes expressed here (33):
- acc-1 (Acetylcholine-gated chloride channel subunit acc-1;Ligand-gated ion channel 50): partial, WBPaper00049020
- ast-1 (Transcription factor ast-1): enriched, WBPaper00025141 | partial, WBPaper00027206
- ceh-13 (Homeobox protein ceh-13): WBPaper00059932
- cnd-1 (Neurogenic differentiation factor 1): WBPaper00059932
- col-99 (Cuticle collagen 99;Putative cuticle collagen 99): WBPaper00053867
- daf-4 (Cell surface receptor daf-4;Serine/threonine-protein kinase receptor;receptor protein serine/threonine kinase): WBPaper00004282
- egl-44 (TEA domain-containing protein;Transcription enhancer factor-like protein egl-44): WBPaper00004624
- fut-1 (Alpha-(1,3)-fucosyltransferase fut-1): partial, WBPaper00029194
- hid-1 (Protein HID1): WBPaper00005281
- K05B2.2 (RAB6-interacting golgin;Ras-associating domain-containing protein): partial, WBPaper00044287
- klc-2 (Kinesin light chain): enriched, WBPaper00025141 | partial, WBPaper00024617
- let-70 (Ubiquitin-conjugating enzyme E2 2): WBPaper00002501
- mau-2 (Maternal uncoordinated protein 2): WBPaper00024594
- nhx-5 (Sodium/hydrogen exchanger): WBPaper00005421
- pag-3 (Zinc finger protein GFI1 homolog pag-3): partial, WBPaper00005229
- pes-7 (Calponin-homology (CH) domain-containing protein): WBPaper00001752
- pges-2 (Prostaglandin E synthase 2): WBPaper00035442
- pnc-1 (nicotinamidase): WBPaper00045161
- qui-1 (Protein qui-1): partial, WBPaper00006481
- rsbp-1 (Abi_C domain-containing protein): WBPaper00041132
- rskd-1 (PX domain-containing protein): WBPaper00005281 | enriched, WBPaper00025141
- sel-2 (Putative neurobeachin homolog): WBPaper00005281
- sir-2.1 (NAD-dependent protein deacetylase sir-2.1): WBPaper00035442
- snf-11 (Transporter): partial, WBPaper00027352
- srr-6 (ABC transmembrane type-1 domain-containing protein): WBPaper00053510
- srt-68 (Serpentine Receptor, class T): uncertain, WBPaper00053510
- tba-1 (Tubulin alpha chain): WBPaper00002176
- tba-8 (Tubulin alpha-8 chain): WBPaper00002319
- ten-1 (EGF-like domain-containing protein;Teneurin-1;Tox-GHH domain-containing protein): partial, WBPaper00025239
- unc-1 (Band 7 domain-containing protein;Protein unc-1): WBPaper00004649 | enriched, WBPaper00025141
- unc-116 (Kinesin heavy chain): partial, WBPaper00024617
- unc-16 (JNK-interacting protein): WBPaper00005014
- unc-69 (Short coiled-coil protein;Short coiled-coil protein homolog): WBPaper00027646 | enriched, WBPaper00025141

Genes expressed here: enriched, WBPaper00025141 (985):
rars-2, cyp-33C4, fbxa-192, F32D8.12, F19B10.1, ftn-2, dmd-4, srsx-5, dhs-12, lron-14, mbl-1, fbxa-197, nlp-81, rexd-1, cutl-19, pid-4, pals-23, lact-9, C30E1.9, plp-1, ivd-1, F57B7.2, rnp-2, twf-2, T14B4.8,
rab-3, dnc-1, zhp-4, nhr-116, nssp-44, T16G12.1, ints-7, plg-1, Y43F8B.10, Y57A10A.7, F21E9.6, srd-43, Y38H6C.7, smg-8, moa-2, R09A8.5, pcbd-1, F36H9.7, pef-1, rnh-2, Y41E3.1, blos-8, tba-7, fbxa-152, sid-5,
sup-46, dnbp-1, nlp-15, ced-1, Y56A3A.2, C49C8.8, ppfr-1, F49E2.5, F55C12.4, flp-32, F17C11.13, mcu-1, W04B5.2, dct-16, T20B12.5, F08D12.12, C15H9.5, R12C12.7, B0001.4, glod-4, M02E1.1, B0507.1, T16A9.5, sdc-2, pals-38,
Y102A5C.6, Y43F8A.2, ced-12, Y57A10A.29, Y7A5A.5, fbxa-108, usp-33, F13A2.2, ric-7, fbxa-90, R09F10.3, wnk-1, ggtb-1, R09H3.3, nubp-1, Y111B2A.12, C55C3.3, cyp-33C7, twk-30, unc-2, unc-31, mag-1, gst-31, unc-38, pde-4,
pqn-39, egg-4, Y110A2AR.1, lmp-2, ZC155.2, mdf-1, ssu-2, srx-70, hzl-1, tin-9.1, C04B4.2, Y34D9A.8, unc-9, T28A8.3, madd-4, Y116F11A.6, K07F5.6, unc-18, F45F2.9, flp-5, glb-18, slx-1, unc-8, acy-1, C34F11.2,
Y45F3A.1, hint-3, nhr-182, lin-24, snn-1, C39F7.1, attf-5, Y67A10A.7, pbs-1, cec-8, syp-5, F15D4.5, rrf-1, fbxa-206, pdl-1, flp-13, R02D5.4, Y7A5A.24, kin-2, ajm-1, ptl-1, Y9C12A.1, hpo-30, lron-5, gln-6,
W02G9.4, Y32F6A.4, bath-19, cla-1, acr-2, nuo-3, unc-76, mtr-4, nep-18, lin-52, supr-1, jph-1, F58H7.5, hecw-1, rpb-4, Y65B4A.7, str-253, D2005.3, Y82E9BR.18, ric-19, rab-37, Y46G5A.34, bath-36, rgs-6, rpb-11,
Y54E5A.8, ubr-4, ret-1, col-130, ubr-5, ced-6, mcp-1, hst-1, AH10.2, eol-1, eif-3.D, twk-40, dnj-3, C01A2.6, mig-13, R09H3.2, CD4.8, pals-33, unc-77, F32B5.7, F34D10.3, spc-1, fezf-1, F42G10.1, jnk-1,
unc-112, lido-11, fmo-5, F46C5.2, C50E10.1, mtcu-1, B0336.13, Y51H4A.1, piki-1, zfp-3, T02E9.5, C15B12.1, W04B5.8, F58B6.11, E01G6.2, jmjd-5, sng-1, zmp-1, droe-8, F35H10.5, K05C4.8, cls-3, srh-41, bath-30, pph-7,
C03H5.6, F43G6.17, R07E5.11, T27F6.7, T28F3.8, pinn-1, mca-3, Y82E9BR.17, famp-1, nsph-4.2, aps-1, mab-9, ned-8, pdpr-1, srbc-31, ugt-50, fbxa-167, ucr-2.1, hgo-1, algn-14, hda-5, unc-44, gst-24, R08D7.5, F30F8.1,
glh-1, ZK402.5, C07H6.2, clec-147, ubc-14, F41E6.5, cdk-5, sig-7, nra-1, T05B9.1, C38D9.2, Y22D7AR.3, F28B3.10, gpd-3, C45B2.2, C25D7.12, F08G12.1, glb-32, F44E5.1, pdr-1, B0524.5, fbxa-153, Y38H6C.20, lin-25, mdt-29,
bath-21, bpl-1, lin-61, F54F7.6, Y119C1B.3, pfk-1.1, noca-2, ced-7, atat-2, unc-3, ddn-1, F47B8.3, C06E7.2, ssna-1, T10B11.6, F28C6.10, W09C3.1, Y6E2A.5, W03F8.2, T11G6.5, sfxn-2, Y54F10BM.3, F09G8.5, B0261.7, cul-1,
snr-6, F59B8.1, hmg-12, W06B4.1, npr-29, mrp-6, dpy-20, skih-2, F58D5.2, casy-1, lir-3, wdr-20, srp-8, elo-5, gba-1, F43E2.6, mus-81, nssp-84, R05F9.9, dgn-3, C01C4.3, stg-2, eif-3.C, mtq-2, syd-1,
ric-3, C42C1.12, Y53F4B.12, Y57A10A.3, Y39A1A.24, dnj-8, F25B4.4, C03F11.4, C03E10.3, lgc-31, cka-2, Y75B7B.1, syg-1, Y51A2D.18, ins-1, C09E8.1, twk-49, rgef-1, K02E2.6, tbc-8, srt-63, fbxa-115, sec-61.B, npr-39, ppm-1.A,
F59F4.3, tag-180, flp-2, T23G11.7, emr-1, Y41D4A.6, pbs-6, ZK973.11, clr-1, lin-17, nduc-2, ets-6, ugt-46, F37C4.5, ntl-4, spp-2, ttr-11, rde-12, egc-1, ttr-57, ser-4, hcf-1, feh-1, ZK265.7, fbxa-212,
nex-1, best-18, cpr-9, cpr-1, zyg-9, F32D8.11, W02B12.13, Y119D3B.21, C17F4.2, mif-1, eif-3.L, C17H11.1, dbd-9, spe-15, cah-3, F44E2.6, cyn-11, F58A4.2, T27E9.2, sax-7, baz-2, lon-2, Y57G7A.5, C54G4.5, otpl-4,
C25D7.10, rcs-1, ddx-46, F54G2.1, K05C4.9, blos-1, T08A9.13, immp-2, rpm-1, lgg-3, epg-5, F23H11.7, trp-1, pas-2, C09F5.3, aat-5, tpan-1, T19D12.6, F09F7.5, W08F4.12, F19D8.2, K02D10.4, lec-1, unc-68, ksr-1,
htrl-1, ZK858.5, C33C12.4, lmd-2, C27F2.7, K01A2.10, dop-6, dpy-5, srxa-10, F10E7.9, unc-17, ndx-1, soap-1, svop-1, pafo-1, Y32H12A.8, lev-10, ttx-1, mutd-1, F54E4.4, K01A11.1, rme-8, asp-9, gldi-5, aps-2,
sbt-1, F18H3.1, chil-1, R12C12.5, rpt-1, blos-7, F08F3.1, mai-1, nlp-99, plc-1, rsd-2, srw-122, glr-5, srw-40, F53B1.3, ric-4, unc-26, gst-29, Y46G5A.20, gras-1, F49H12.2, tbc-19, C29G2.7, irld-65, K10B2.4,
snt-1, sqt-1, F32D8.15, pgs-1, fog-2, bus-8B, npr-20, Y110A7A.7, K08E7.6, clec-150, rlbp-1, Y72A10A.1, tba-2, fbxa-100, nanp-1, hot-6, gopc-1, dnj-1, gpcp-1, C17E7.9, tsp-7, srsx-6, dcar-1, F22D6.9, F13C5.1,
tbc-7, sumv-2, fbxa-193, unc-40, ftt-2, Y19D10A.10, coh-1, nlp-68, F47D12.3, dct-10, mdt-31, R07E4.3, unc-4, rho-1, hip-1, K08F11.1, rund-1, tbc-11, aldo-1, F07H5.4, F21A9.2, Y54F10BM.9, nepr-1, nssp-11, C17D12.5,
Y22D7AR.6, C15H9.9, dpy-30, Y47D3A.20, R11H6.2, srsx-25, F37D6.3, egl-30, R08H2.8, atl-1, rgs-1, M03E7.1, W04A8.1, F27D4.6, W04C9.5, ife-5, mdt-9, spp-3, fkb-8, Y55F3BR.1, his-71, mdh-2, C31H5.5, Y71F9B.1, R01E6.7,
ZC449.1, F14D2.5, Y34B4A.7, spp-5, lelo-1, K09E9.3, syd-2, nth-1, cyn-7, comt-3, C32F10.8, sedl-1, mtm-9, lipl-5, frpr-14, Y37H2C.4, C36C5.15, iglr-1, R07E4.5, ZK792.7, H14A12.5, ptrg-1, Y57E12AL.6, T27E4.1, neg-1,
memb-2, F48E3.2, ttbk-7, Y48G8AL.7, lin-10, znfx-1, unc-22, C05E11.3, Y69H2.3, apa-2, aex-3, T10D4.6, C50D2.6, dyrb-1, C26D10.6, chdp-1, Y111B2A.2, ubc-19, nssp-12, Y38E10A.24, Y50D4B.1, ndrr-2, C03B1.3, H23L24.1, his-74,
T21B10.3, F46H5.3, ubr-1, F45G2.7, C40A11.8, pitp-1, pqn-36, oga-1, C17H12.2, C16E9.2, Y37H2A.10, cus-2, K07C11.7, emre-1, Y105C5A.15, dmsr-7, T04D3.8, F35A5.8, Y73B3A.7, acr-12, C16H3.3, C50F4.4, lin-2, F58A3.4, aipr-1,
K02E2.8, clec-103, Y57G11C.1147, C26B9.2, nlp-21, jkk-1, tcc-1, cwn-1, cyy-1, romo-1, pigo-1, str-57, W03G11.4, cku-80, cest-15, nekl-2, cpn-4, sulp-6, ceh-84, C15C8.7, sqt-2, Y59A8B.12, mct-4, unc-79, F28E10.1,
F15G9.1, F33E2.10, K04C1.3, ttr-52, C24H12.2, elpc-2, npr-16, glb-22, npr-2, mdt-28, Y37E11B.1, ubl-5, T19C4.5, kin-4, pigx-1, F21D5.5, hda-3, jip-1, hrg-11.4, unc-58, gtnt-48, C31B8.12, cdc-14, F53A3.7, rig-3,
arrd-26, wdfy-3, cmd-1, T05E12.6, egl-47, M01G12.14, lido-12, Y67D8C.9, otub-1, mtpn-1, W04B5.3, letm-1, K12H6.5, cnb-1, tbx-43, rpy-1, fbxa-106, Y62E10A.23, C17F4.7, nhr-95, K08F9.4, nhr-240, Y46G5A.14, Y53G8AL.1, cyp-33C5,
C53B7.2, F54F12.2, cuc-1, flp-4, cdc-48.2, pud-2.2, ncbp-1, cpar-1, pals-31, stau-1, lsm-5, R07A4.2, sfxn-1.4, eat-18, dhs-17, C17H12.10, fbxa-94, cal-8, madd-3, hrg-9, hot-2, D2030.7, ZK616.2, srg-18, simr-1,
C14A11.9, mvk-1, F31E3.2, Y22D7AL.7, nmtn-1, exc-6, Y105C5B.19, gpc-2, F45E12.5, Y71A12C.2, snu-13, gpx-4, Y18H1A.4, F59E12.6, gst-14, gar-3, Y34B4A.4, rsp-5, madf-1, asg-1, dop-1, glh-4, sto-6, Y37H2B.1, ZK688.9,
cyn-3, unc-80, anat-1, sru-46, scbp-2, srd-8, F10G7.5, abhd-3.1, tig-2, nlp-9, blos-9, nhr-3, F49H12.3, prx-5, tag-342, anoh-2, zer-1, asps-1, C11H1.7, lig-4, F15D4.6, frm-3, ZC477.3, idpp-13, nssp-78,
C27C7.1, unc-63, F42H10.2, trpp-3, rskn-1, lgc-46, pmp-3, cdk-11.2, sri-62, T04D1.2, gpr-158, Y74C10AL.2, hda-11, F49H12.4, snf-5, B0336.7, K09F5.6, rev-3, cdk-11.1, VB0393L.2, Y6E2A.4, C16A11.4, ZK154.6, ncx-4, fbxa-171,
F29A7.4, Y47H10A.4, lsm-7, clec-57, lfi-1, ldh-1, Y75B8A.39, F17C11.6, twk-46, R10E4.11, bath-35, alh-11, cima-1, unc-6, ufm-1, ben-1, ptp-3, nkcc-1, C53A5.9, cha-1, uggt-1, gbb-1, twk-13, T10B5.4, F41B4.3,
hen-1, C49C3.8, rig-6, unc-11, add-1, Y53F4B.36, sago-2, hxk-1, usp28, T16G12.12, meic-1, C16C8.5, cec-7, T26C11.4, Y48G1BM.6, pkc-1, drh-1, K09E4.4, Y105C5B.20, T16G12.3, C29F4.3, msh-5, F44E2.9, D2030.11, acc-4,
clip-1, egl-10, tbc-16, mpz-1, sru-28, Y51H7BR.4, arrd-18, gpa-9, C33F10.4, F22D6.8, C33D3.3, spe-9, tag-68, R11H6.5, hpo-39, Y106G6G.2, Y7A5A.3, H06H21.37, ilys-5, W04G5.7, dpy-22, T28D9.1, acr-14, Y37D8A.8, ubxn-1,
ccnk-1, H11L12.1, snr-1, cbd-1, gcy-19, Y47D3A.5, rab-6.1, gly-2, Y62E10A.13, Y48G1BM.10, Y102A5C.2, F56A11.5, C34F6.9, K08C9.1, abl-1, ins-18, nspg-9, Y49E10.16, emb-30, athp-2, K07A1.3, unc-5, twk-29, C47E8.3, lbp-9,
par-5, C53A5.13, C27F2.6, cnnm-3, pxn-1, calf-1, vha-13, unc-115, fbxb-14, gly-12, fis-2, C25A11.10, unc-57, prmn-1, gld-1, spas-1, Y75B12B.1, Y54E2A.10, gar-2, D2096.5, srh-177, C28C12.12, ccdc-149, lin-13, tps-1,
glb-30, nhr-104, ZK512.4, clec-12, C05C12.6, pud-1.2, trpp-9, swsn-4, unc-41, dhcr-7, sru-27, F46A8.3, F55H2.7, his-72, Y47G7B.2, sut-6, ces-1, T14B1.1, F23C8.8, Y48E1C.2, dhhc-3, ndx-4, melo-1, F56F10.2, mxl-2,
W09B6.4, Y39A3CL.3, tbc-18, ekl-1, unc-10, ilys-4, K10C9.7, dnj-23, elt-1, lsm-6, F59E12.16, mre-11, spp-1, T13H5.1, W09C3.3, sel-11, F08G5.3, sec-15, cdd-2, pcdr-1, nape-1, srh-70, nsph-4.1, ZK287.1, gid-8,
tba-4, F19C6.2, nlp-57, F14H3.15, nssp-22, mig-23, Y71F9B.2, pph-6, mtk-1, pqn-15

Genes expressed here: partial, WBPaper00053510 (4):
srm-6 str-84 srv-34 srh-210

Structure: retrovesicular ganglion
Ganglion that lies at the anterior limit of the ventral nerve cord, near the ventral ganglion and nerve ring in the head posterior to the excretory pore. It is open and continuous with the region containing the motoneurons of the ventral cord. In the early L1 this ganglion holds 12 neuron cell bodies plus one neuroblast (Sulston and Horvitz, 1977; White et al., 1986). In the adult animal, the ganglion holds 20 neuron cell bodies.
Identifier: WBbt:0005656
Parent terms: is a body ganglion
Child terms with annotated genes: retrovesicular ganglion neuron (2519)
